# M2 macrophage, Breast

Organism: Homo sapiens
Source: CellMarker 2.0
Tissue: Breast
Condition: normal

Marker genes (5):
- MACRO: experiment (PMID 32573490)
- CD163 (CD163 molecule): experiment (PMID 32573490)
- MERTK (MER proto-oncogene, tyrosine kinase): experiment (PMID 32573490)
- MRC1 (mannose receptor C-type 1): experiment (PMID 32573490)
- ARG1 (arginase 1): experiment (PMID 32573490)

Cell Ontology: CL:0000890
Papers: FGFR4 regulates tumor subtype differentiation in luminal breast cancer and metastatic disease. The Journal of clinical investigation 2020 (PMID 32573490)
